catenin complex
Homo sapiens, Harmonizome dataset COMPARTMENTS Text-mining Protein Localization Evidence Scores

Complex of peripheral cytoplasmic proteins (alpha-, beta- and gamma-catenin) that interact with the cytoplasmic region of uvomorulin/E-cadherin to connect it to the actin cytoskeleton. (Gene Ontology, GO_0016342)

Set type: cellular component
Association: protein-cellular component associations from automated text-mining of biomedical literature
Measurement: association by text-mining

Genes (140):
CDH1, CTNNB1, CTNND1, JUP, CDH2, CDH5, CTNNA1, CTNNA3, AFDN, ARVCF, CTNND2, NECTIN1, PKP4, TJP1, APC, CTNNA2, VCL, CDH6, HNF4A, OCLN, IQGAP1, CDH11, RAC1, HGF, RAC3,
SRC, MET, CDH9, AXIN1, PCDH12, ERBB2, CDH13, CDH4, CTNNAL1, CDH15, CDC42, VEZT, DSG3, DSP, CCND1, EGFR, ATP13A4, CDH3, ZNF639, ARHGEF17, LEF1, PTPN3, AKT1, MUC1, EPCAM,
CDH8, KAZN, XIRP1, PKD1, XIRP2, TMEM47, CDH18, GLCE, CDH7, TP53, GJA1, CDH19, WNT1, LHX4, MDGA2, NEXN, LIMA1, PTPN11, SSX2IP, AXIN2, CDH10, NRG4, ESAM, PKP2, KLRG1,
MGAT3, CD44, PKP3, HRAS, CLDN9, DSC2, FGFR2, NRAS, SSX4B, SSX4, PTPRD, PSEN1, PTPN12, DSG2, TFF2, LRRTM2, SORBS1, STARD8, SLC4A10, LRRTM1, MMP7, KRAS, HNRNPU, FXYD5, TBX20,
SLC23A2, VEGFA, PTN, JAML, AJAP1, LZTS2, SLC25A26, BCL9, MMP2, AMIGO2, CLDN1, CLDN7, RNF43, ARHGAP1, FN1, TCF4, RACK1, RASA1, PTEN, GIT1, TFF3, PTS, TJP2, GSK3B, DACT1,
FYN, MMP9, S100A4, DSG1, ICAM1, NDRG1, IGF1, CDKN1B, PDZD2, CDH17, MGAT5, IGF1R, CDKN2A, MLH1, MIB1
